Organism: Homo sapiens
Source: Gene Ontology annotations
Aspect: cellular component
Evidence codes: IBA biological aspect of ancestor; IDA direct assay; IEA electronic annotation; ISS sequence or structural similarity

Genes annotated directly (4):
- RIOK1 (RIO kinase 1): part of, IDA PMID:22072790; IBA
- RIOK2 (RIO kinase 2): part of, IDA PMID:19564402; IBA
- RIOK3 (RIO kinase 3): part of, IDA PMID:22072790; IDA PMID:22418843; IBA
- UTP20: part of, ISS PMID:17652137

Genes annotated directly: part of, IEA (4):
- FTSJ3 (FtsJ RNA 2'-O-methyltransferase 3)
- RRP1 (ribosomal RNA processing 1)
- RRP1B (ribosomal RNA processing 1B)
- SLX9 (SLX9 ribosome biogenesis factor)

Genes annotated directly: part of, IBA (4):
- BYSL (bystin like)
- LTV1 (LTV1 ribosome biogenesis factor)
- NOB1 (NIN1 (RPN12) binding protein 1 homolog)
- NOP9 (NOP9 nucleolar protein)

Further genes annotated to more specific terms (2):
- NOC4L (nucleolar complex associated 4 homolog)
- NOP14 (NOP14 nucleolar protein)

GO term: preribosome, small subunit precursor
A preribosomal complex consisting of 20S pre-rRNA, ribosomal proteins including late-associating small subunit proteins, and associated proteins; a precursor of the eukaryotic cytoplasmic small ribosomal subunit.
Identifier: GO:0030688
Parent terms: is a preribosome
Child terms with annotated genes: Noc4p-Nop14p complex (2)
